TCONS_00023297
Homo sapiens, LncTarD

Negatively regulated targets (1):
- MIR608 (microRNA 608): Osteoporosis, sponge, cell differentiation(+); PMID 34262909
